choline dehydrogenase activity
Pseudomonas aeruginosa PAO1, Gene Ontology annotations

Catalysis of the reaction: A + choline = AH(2) + betaine aldehyde.

Identifier: GO:0008812
Parent terms: is a oxidoreductase activity, acting on CH-OH group of donors
Aspect: molecular function
Evidence codes: IBA biological aspect of ancestor; IEA electronic annotation

Genes annotated directly (2):
- betA (choline dehydrogenase): enables, IEA; IBA
- PA2124 (dehydrogenase): enables, IBA
